Set: prkcd
Organism: Homo sapiens
Source: Harmonizome dataset GeneRIF Biological Term Annotations
Set type: biological term
Association: gene-biological term associations from literature-supported statements describing functions of genes
Measurement: association by literature curation
protein kinase C, delta. Protein kinase C (PKC) is a family of serine- and threonine-specific protein kinases that can be activated by calcium and the second messenger diacylglycerol. PKC family members phosphorylate a wide variety of protein targets and are known to be involved in diverse cellular signaling pathways. PKC family members also serve as major receptors for phorbol esters, a class of tumor promoters. Each member of the PKC family has a specific expression profile and is believed to play distinct roles in cells. The protein encoded by this gene is one of the PKC family members. Studies both in human and mice demonstrate that this kinase is involved in B cell signaling and in the regulation of growth, apoptosis, and differentiation of a variety of cell types. Alternatively spliced transcript variants encoding the same protein have been observed. [provided by RefSeq, Jul 2008] (NCBI Entrez Gene Database, 5580)

Genes (4):
MIR181A2, MIR26A1, NSMAF, PRKCD
